Disease: Retinopathy of Prematurity
Species: Homo sapiens
Database: DisGeNET, all sources
UMLS: C0035344
Class: Disease or Syndrome

Score 0.3 or more (4):
- FZD4 (frizzled class receptor 4)
- AGT (angiotensinogen)
- LRP5 (LDL receptor related protein 5)
- IGF1 (insulin like growth factor 1)

Score 0.1 to 0.3 (11):
SERPINF1, EPO, KDR, ANGPT2, IL1B, EPOR, ICAM1, NOS1, NOS2, VEGFA, PRSS23

Score below 0.1, mostly text-mined (187):
NDP, HIF1A, BDNF, NOS3, ACE, IL6, TNF, CDKN2A, FLT1, IGF1R, PLXNA2, OPN1LW, S100A9, CDK2AP2, SUB1, RPP14, LAMTOR2, SF3B6, PNPLA2, H3P8, AGTR1, ANGPT1, ANXA1, CDKN2C, CFL1,
EPAS1, F2, FCN2, GCHFR, HGF, IGFBP3, CCN1, IL12A, MNAT1, MPO, PIK3CA, PIK3CB, PIK3CD, PIK3CG, PRL, SOD1, TEK, UBE2I, MAFK, CDK5R1, APLN, EEF1E1, ZNF197, SCG3, ATRAID,
LAMTOR1, CDCA5, TPPP2, H3P12, UPK3B, ACTB, ADRB3, ANG, ANPEP, AQP1, ATF4, C3, CASP8, CAT, CETP, CHRNA4, CCR7, CNTF, CRP, LPAR1, EDN1, EPHB2, EPHX2, ESR1, ETS1,
F5, FCGR1A, FCGR1BP, FGF2, GAP43, GFAP, GCLC, GP1BA, GSTM1, GSTT1, HLF, HMOX1, IFNG, IHH, IL1A, IL1RN, IL5, CXCL8, IL17A, LGALS1, LPA, MET, MMP2, MMP9, MTHFR,
NGF, NOTCH1, NTF3, PAX2, PF4, PGF, MAPK1, PROS1, PSMD10, PTN, REN, ROBO1, RPL41, SAA1, SAA2, CCL4, CCL5, SLC2A1, SLC16A1, SOD2, SOD3, STC1, TBX5, TEAD4, TFPI,
TGFB1, TGM2, TIMP3, TM7SF2, TNFRSF1A, TNFRSF1B, TP53BP1, UCP2, DNALI1, TUBA1A, FZD5, FZD1, NRP2, NRP1, QKI, GSTO1, ATG5, GOSR1, CCL4L2, SPOCK2, EDIL3, BCAP31, HPSE, PPARGC1A, MGA,
TSPAN12, GCA, FGF21, NOX1, MCAT, SETD2, TMED5, LEF1, STK26, TREM1, SIAE, DLL4, ANKHD1, MARCHF1, ZNF280C, SUCNR1, GAS5, GMCL1, GMCL2, MCPH1, NAA15, COL18A1, SESN2, JAM3, MINDY4,
IL33, IL27, CCL4L1, ANKHD1-EIF4EBP3, MIR155, MIR17, MIR200B, MIR23A, MIR29A, SOD2-OT1, FCGR1CP, H3P24
